Organism: Homo sapiens
Source: miEAA, miRBase Seed family mature

microRNAs (1):
- hsa-miR-4669

microRNA set: GUGUCCG
